YBX2 human tf ARCHS4 coexpression
Homo sapiens, Enrichr library ARCHS4 TFs Coexp

Set type: genes whose expression correlates most with the named gene across public RNA-seq samples
Resource: http://amp.pharm.mssm.edu/archs4

Genes (299):
GOLGA6L7, AC130709.1, RP11-613H2.1, ZNF646, TPTE, CMTM2, INSL3, PRSS54, CATSPERZ, FKBP6, PGK2, PPM1G, AC004381.6, UBL4B, OPLAH, SMG7, SPINDOC, ADAD1, DMRTB1, CST13P, SPATA3, FAM186B, ESRP2, RNF151, ZDHHC19,
C20orf141, TEX55, GPR137, ZNRF4, TSSK6, MYCBPAP, CCDC187, TUBA3E, PPP3R2, SPMAP2, SPATA31E1, SPATA16, TMCO5A, TUBA3D, RP11-457D20.2, ETNK2, GOLGA6L22, DNAJB8, CALR3, CCDC136, TSPAN16, SPATA8, SPACA4, C11orf40, LSR,
C16orf82, DNAJB3P, SLC38A8, IQCF4P, ODF2, H2BC1, TCP10L, LELP1, TSACC, GOLGA6L2, ROPN1B, H1-7, FUNDC2P2, AKAP1, ACCSL, TTLL4, BOD1L2, ZAR1, REEP6, DNAJC4, HOMER2P2, GARIN3, RP11-299H22.3, FAM238B, FAM187B,
TDRD10, CCDC185, PADI6, PAPOLB, PABPN1L, CIMAP1D, SPATA32, LOXHD1, ESRP1, MS4A14, CHCT1, CAPZA3, DRICH1, ZNF609, MARCHF10, KIF2B, MAST2, SIGLECL1, ACRBP, SPATA20, FAM220A, AKAP4, GDF9, HSPA1L, RSPH6A,
AC008132.13, CARM1, PROCA1, CRAT, ACTRT2, CACNA1H, TTLL6, C10orf62, RP11-723O4.6, SPATA22, ZCCHC14, TDRD5, INTS1, RP11-578F21.4, RP11-104H15.12, TUBB7P, CTD-2008P7.6, PRSS8, SOX30, KRT18P55, TJP3, KIAA1210, MTOR, AGBL5, ASTL,
CDIPTOSP, ZHX3, PCSK4, NLRP5, LRWD1, GAGE12B, SOCS7, CCDC196, MROH5, RBAK-RBAKDN, CLPB, SMKR1, TUBB8P10, DUSP15, REC114, GGN, TUBB8B, DDX4, TPPP2, ACTL7B, MKRN6P, STPG3, MTMR3, TUBBP5, GIGYF2,
TSKS, PRM1, DNAH17, NLRP9, C3orf22, GARIN1B, TUBA3C, TMEM63B, LLGL2, RNF17, STAG3, TSSK1B, RGS22, PHF7, RNF38, GARIN5B, HSF5, ARHGAP35, PRM2, TCP11, PIAS4, FBXO39, RP11-402G3.5, PLAAT5, ZP3,
FSCB, POM121L9P, IZUMO4, TEX56P, ATXN2L, ZFP91, AKAP3, MROH2B, SPATA31G1, CCNB3, SAP130, CUL3, RIMBP3, ANKRD53, RBMXL2, H2AC1, TEX44, GARIN4, STARD10, ACR, ROPN1, PRRC2A, SPEM1, SPEM2, GPR39,
BRDT, SMCP, CDK11A, CMTM1, TCF20, FBXW5, ZP4, CH507-42P11.2, MAEL, SMURF1, FNDC8, CCDC42, VN1R32P, PRND, REXO1, SPPL2C, ALMS1, PLCZ1, ODF1, CCDC54, PRR30, AP2A1, TRIM42, TSSK2, SEPTIN12,
PPP1R13B, GARIN6, PRSS58, CATSPERT, SAMD4A, CRISP2, NUP210L, NLRP13, SSMEM1, SHCBP1L, LAD1, LYPD4, TPD52L3, NT5C1B, ACTL7A, SPATC1, BPIFA3, MTRNR2L2, C16orf78, ZP2, PIWIL1, H1-6, RP11-249L12.1, GOLGA6L3P, ARHGEF16,
CCDC63, ZP1, UBE2U, ZMYND10, HDGFL1, DMRTC2, ZNF541, TEAD2, TEX38, SPMIP4, TRIP12, GTF2A1L, PROSER1, CABYR, BAG6, PCYT2, LDHAL6B, CBY2, DKKL1, SPATA31F1, TBATA, GTF2IP20, WDR87, NLRP4, NHSL3,
USP2, GAPDHS, TNP1, SLC6A16, SAXO1, DCAF1, SOX13, TKTL1, ACSBG2, BMP15, SLFNL1, UBQLN3, SH3RF2, RNF113B, ANKRD26P1, CCDC169-SOHLH2, CCDC110, TBL2, CLK2P1, ANKRD7, SPATA31F2P, RAB11FIP5, WDR62, KLHL10
